GO term: histamine uptake
Species: Canis lupus familiaris
Database: Gene Ontology annotations
Description: The directed movement of histamine into a cell, typically presynaptic neurons or glial cells. Histamine is a physiologically active amine, found in plant and animal tissue and released from mast cells as part of an allergic reaction in humans.
Identifier: GO:0051615
Synonyms: histamine import
Parent terms: is a neurotransmitter uptake; is a histamine transport
Aspect: biological process
Evidence codes: IEA electronic annotation

Genes annotated directly: involved in, IEA (4):
- SLC18A2 (solute carrier family 18 member A2)
- SLC22A2 (solute carrier family 22 member 2)
- SLC22A3 (solute carrier family 22 member 3)
- SLC29A4 (solute carrier family 29 member 4)
